# respiratory system process

Organism: Rattus norvegicus
Source: Gene Ontology annotations
Aspect: biological process
Evidence codes: IEA electronic annotation; ISO sequence orthology; ISS sequence or structural similarity

A process carried out by the organs or tissues of the respiratory system. The respiratory system is an organ system responsible for respiratory gaseous exchange.

Genes annotated directly (3):
- Bloc1s6 (biogenesis of lysosomal organelles complex 1 subunit 6): involved in, IEA
- Ecel1 (endothelin converting enzyme-like 1): involved in, ISS; ISO
- Ywhaz (tyrosine 3-monooxygenase/tryptophan 5-monooxygenase activation protein, zeta): involved in, ISO

Genes annotated directly: acts upstream of or within, ISO (21):
Hps1, Rab3a, Hipk2, Adam29, Hmga1, Hoxa5, Tcf15, Ccbe1, Col6a1, Zfand5, Dcaf11, Stk40, Jag2, Ap3b1, Ndufs4, Flt4, Selenon, Ndn, Kdm6a, Fkrp, Adh5

Further genes annotated to more specific terms (17):
Ddit3, Spef2, Dnah9, Spag6l, Tnnc1, Cfap221, Nek10, Cfap54, Adrb2, Gaa, Spag16, Vangl1, Ccdc88c, Stard7, Cfap43, Ttll1, Odad4

Identifier: GO:0003016
Synonyms: respiratory gaseous exchange
Parent terms: is a system process; part of respiratory gaseous exchange by respiratory system
Child terms with annotated genes: diaphragm contraction (5); mucociliary clearance (13)
